Organism: Xenopus tropicalis
Source: Gene Ontology annotations
Aspect: molecular function
Evidence codes: ISS sequence or structural similarity

Shown not to apply (1):
- l3hypdh (L-3-hydroxyproline dehydratase (trans-)): enables, ISS

GO term: proline racemase activity
Catalysis of the reaction: L-proline = D-proline.
Identifier: GO:0018112
Parent terms: is a amino-acid racemase activity
